Gene list: TG(18:3(9Z,12Z,15Z)/20:2n6/20:4(8Z,11Z,14Z,17Z))
Species: Homo sapiens
Database: Harmonizome dataset HMDB Metabolites of Enzymes
Link: http://www.hmdb.ca/metabolites/HMDB55269
Set type: metabolite
Association: protein-metabolite associations by manual literature curation
Measurement: association by literature curation

Genes (34):
- APOA1 (apolipoprotein A1)
- APOA4 (apolipoprotein A4)
- APOA5 (apolipoprotein A5)
- APOB (apolipoprotein B)
- APOC3 (apolipoprotein C3)
- APOE (apolipoprotein E)
- CD36 (CD36 molecule (CD36 blood group))
- CEL (carboxyl ester lipase)
- CES1 (carboxylesterase 1)
- CETP (cholesteryl ester transfer protein)
- CPT1A (carnitine palmitoyltransferase 1A)
- CPT1B (carnitine palmitoyltransferase 1B)
- CPT2 (carnitine palmitoyltransferase 2)
- DGAT1 (diacylglycerol O-acyltransferase 1)
- DGAT2 (diacylglycerol O-acyltransferase 2)
- LIPA (lipase A, lysosomal acid type)
- LIPC (lipase C, hepatic type)
- LIPE (lipase E, hormone sensitive type)
- LIPF (lipase F, gastric type)
- LIPG (lipase G, endothelial type)
- LPL (lipoprotein lipase)
- MGLL (monoglyceride lipase)
- MOGAT1 (monoacylglycerol O-acyltransferase 1)
- MOGAT2 (monoacylglycerol O-acyltransferase 2)
- MOGAT3 (monoacylglycerol O-acyltransferase 3)
- MTTP (microsomal triglyceride transfer protein)
- P4HB (prolyl 4-hydroxylase subunit beta)
- PLB1 (phospholipase B1)
- PNLIP (pancreatic lipase)
- PNLIPRP1 (pancreatic lipase related protein 1)
- PNLIPRP2 (pancreatic lipase related protein 2 (gene/pseudogene))
- PNPLA3 (patatin like domain 3, 1-acylglycerol-3-phosphate O-acyltransferase)
- PNPLA4 (patatin like domain 4, phospholipase and triacylglycerol lipase)
- SLC27A1 (solute carrier family 27 member 1)
